# DNA recombination

Organism: Schizosaccharomyces pombe
Source: Gene Ontology annotations
Aspect: biological process
Evidence codes: IBA biological aspect of ancestor; IDA direct assay; IEA electronic annotation; IGI genetic interaction; IMP mutant phenotype; ISO sequence orthology; ISS sequence or structural similarity

Any process in which a new genotype is formed by reassortment of genes resulting in gene combinations different from those that were present in the parents. In eukaryotes genetic recombination can occur by chromosome assortment, intrachromosomal recombination, or nonreciprocal interchromosomal recombination. Interchromosomal recombination occurs by crossing over. In bacteria it may occur by genetic transformation, conjugation, transduction, or F-duction.

Genes annotated directly (10):
- fbh1 (DNA helicase I, ubiquitin ligase F-box adaptor Fbh1): involved in, IGI with rad2 PMID:16135799
- rad54 (DNA repair protein): involved in, IMP (occurs in chromosome, centromeric region) PMID:27697832
- pfh1 (DNA repair and recombination protein): involved in, ISO; IEA
- rad51 (RecA family recombinase RAD51): involved in, IDA PMID:25165823
- swi5 (protein Swi5): involved in, IDA PMID:25165823
- cdc17 (ATP-dependent DNA replication ligase Cdc17): involved in, IEA; ISS
- sfr1 (DNA recombination mediator Sfr1): involved in, IDA PMID:25165823; IBA
- elg1 (DNA replication factor C complex subunit Elg1): involved in, ISO
- saw1 (DNA recombination protein Saw1): involved in, ISO
- slx8 (SUMO-targeted ubiquitin-protein ligase E3 Slx8): involved in, IGI with rqh1 PMID:17762865

Genes annotated directly: involved in, IBA (8):
- exo1 (exonuclease I Exo1)
- mkt1 (post-transcriptional RNA stability regulator Mkt1)
- rad2 (FEN-1 endonuclease Rad2)
- SPOM_SPAC12G12.16C (XP-G family Fen1-like nuclease)
- swi2 (DNA recombination mediator Swi2)
- tlh1 (RecQ type DNA helicase)
- tlh2 (RecQ type DNA helicase Tlh1)
- top3 (DNA topoisomerase III)

Genes annotated directly: involved in, IEA (19):
fml2, pku80, adl1, rqh1, rad16, rti1, lig4, ssb3, eme1, rad52, ssb2, swi10, rec24, mhr1, rad57, slx1, rad55, ssb1, SPOM_SPAC824.03C

Complexes and other annotated entities (1):
- SWI5-SWI2 mating-type switching complex: involved in, IEA

Further genes annotated to more specific terms (92):
atf1, bun107, cdc2, cdc24, cdc45, cob1-I1, cox1-I1b, cox1-I2b, crs1, ctp1, dbl2, ddb1, dmc1, dna2, drc1, dss1, exo5, fan1, fml1, hop1, hsk1, htb1, hus1, irc20, mcm2,
mcm3, mcm4, mcm5, mcm6, mcm7, mcp7, mde2, mek1, meu13, meu32, mgm101, mhf1, mhf2, mis4, mms1, mre11, msh2, msh3, mug20, mus7, mus81, nbs1, nse1, nse2, nse3,
nse4, nse5, nse6, pcr1, pli1, pol1, pph3, psf2, pxd1, rad21, rad50, rad60, rdh54, rdl1, rec10, rec12, rec15, rec25, rec27, rec6, rec7, rem1, rev3, rlp1, rmi1,
rrp1, rrp2, sap1, skp1, sld3, sld5, slx4, smc5, smc6, srs2, swi1, swi3, swi6, sws1, tel1, top2, wdr70

Identifier: GO:0006310
Parent terms: is a DNA metabolic process
Child terms with annotated genes: recombinational repair (75); DNA strand displacement (1); mitotic recombination (29); intron homing (3); homologous recombination (57); DNA strand invasion (8); recombination within rDNA repeats (1); resolution of DNA recombination intermediates (1)
